Organism: Homo sapiens
Source: MSigDB 2026.2.Hs, Human Phenotype Ontology

Members (8):
- RMP64 (ribonuclease MRP subunit p64)
- GNPTAB (N-acetylglucosamine-1-phosphate transferase subunits alpha and beta)
- CDH11 (cadherin 11)
- POP1 (POP1 ribonuclease P/MRP subunit)
- LHX3 (LIM homeobox 3)
- SLC26A2 (solute carrier family 26 member 2)
- MGAT2 (alpha-1,6-mannosyl-glycoprotein 2-beta-N-acetylglucosaminyltransferase)
- CCN6 (cellular communication network factor 6)

Gene set: HP_THORACOLUMBAR_KYPHOSCOLIOSIS
Thoracolumbar kyphoscoliosis
Exact source: HP:0003423
